Organism: Homo sapiens
Source: Harmonizome dataset Tabula Sapiens Gene-Cell Associations
Set type: cell type
Association: gene-cell type associations by differential expression of gene across cell types
Measurement: gene expression by RNA-seq

Genes (100):
TTN, PRPS2, ENO3, TPM1, ABCA3, NRL, NEFH, OPRM1, MYOM1, FITM1, HBA1, AGMAT, MGARP, CSTB, RAB11FIP3, ROM1, PYGM, CRYGS, MYBL1, TCAP, APOA1, SLC25A4, PKIA, CNFN, LAPTM4B,
MLLT11, ACP5, VSIG8, EMC10, OBSCN, PFKP, CRYAB, GSTM3, CLIC3, ATP1B2, AKR1B1, NAV1, LPCAT1, AIPL1, CSTA, OR11G2, KRT81, PRSS3, GCHFR, PHYHIPL, S100P, PKP2, ABCG2, HRC, SLC3A1,
CRYL1, RND2, SNTA1, PPP1R12B, ACTC1, FDX1, ISYNA1, HOPX, C1QB, SC5D, ATP6V1G2, SLC4A4, PCP4, PSAT1, MDH1, ADAM12, KRT4, KRT13, PIPOX, CTSV, MUC1, HTN1, LYPD3, TGM1, RCVRN,
PAX6, TET1, MYH11, DCT, SCGB2A1, PDLIM5, NAT14, CRYBA1, SLC27A2, CCDC141, HILPDA, S100A2, BDH2, TMEM88, CCDC28B, TMEM79, SV2A, KBTBD11, LGALS7B, PRPH2, STAC2, RDH16, SPINK2, FASN, TPM2

Gene set: Eye-t cell
t cell from eye associated with CL_0000084 (Tabula Sapiens)
